Factor: ATF7 (activating transcription factor 7) (part 4 of 4)
Species: Homo sapiens
Database: GTRD 20.06
Method: at least one ChIP-seq meta-cluster of the factor in the promoter, -1000 to +100 bp from the transcription start site

Bound genes, continued:
RAPGEF4, RAPGEF5, RAPGEF6, RAPGEFL1, RARA, RARB, RARG, RARS1, RARS2, RASA1, RASD2, RASGRF1, RASGRP1, RASGRP3, RASIP1, RASL11B, RASSF1, RASSF1-AS1, RASSF2, RASSF4, RASSF5, RASSF6, RASSF7, RASSF8, RASSF8-AS1,
RAVER2, RB1, RB1-DT, RBAK, RBAK-RBAKDN, RBBP5, RBBP6, RBBP7, RBBP8, RBBP9, RBCK1, RBFA, RBFOX2, RBFOX3, RBKS, RBL1, RBL2, RBM11, RBM12, RBM14, RBM14-RBM4, RBM15B, RBM17, RBM18, RBM19,
RBM20, RBM22, RBM23, RBM25, RBM26, RBM26-AS1, RBM28, RBM3, RBM33, RBM33-DT, RBM34, RBM39, RBM42, RBM44, RBM45, RBM47, RBM48, RBM6, RBM7, RBM8A, RBMS2, RBMS3, RBMS3-AS3, RBMX, RBMX2,
RBMXL1, RBMXL3, RBP1, RBPJ, RBSN, RBX1, RC3H1, RC3H2, RCAN1, RCAN2, RCAN3, RCC2, RCCD1, RCE1, RCHY1, RCL1, RCOR1, RDH10-AS1, RDH13, RDH14, RECQL, RECQL4, RECQL5, REEP6, REL,
REL-DT, RELA, RELB, RELN, RELT, REM2, REPIN1, REPS1, RERE, RETREG2, RETSAT, REV1, REV3L, REXO1, REXO4, REXO5, RFC1, RFC2, RFC3, RFC4, RFC5, RFFL, RFTN1, RFWD3, RFX1,
RFX2, RFX3, RFX5, RFX5-AS1, RFX7, RFXANK, RGCC, RGL2, RGL4, RGMA, RGMB, RGMB-AS1, RGPD2, RGPD8, RGS1, RGS10, RGS12, RGS14, RGS20, RGS3, RGS5, RGS6, RGS9, RGSL1, RHAG,
RHBDD3, RHBDF1, RHBDF2, RHBDL3, RHCE, RHEB, RHEBL1, RHEX, RHOA, RHOB, RHOBTB3, RHOC, RHOF, RHOG, RHOH, RHOJ, RHOQ, RHOT2, RHPN2, RIBC1, RIC8A, RIC8B, RICTOR, RIF1, RIIAD1,
RILP, RIMKLB, RIMOC1, RIMS2, RIMS3, RIN1, RIN2, RING1, RINT1, RIOK1, RIOK2, RIOK3, RIOX1, RIOX2, RIPK2, RIPK3, RIPOR2, RIPOR3-AS1, RITA1, RLF, RLIM, RMC1, RMDN1, RMDN3, RMI2,
RMND1, RMND5A, RMND5B, RMST, RN7SKP127, RN7SKP13, RN7SKP141, RN7SKP168, RN7SKP175, RN7SKP192, RN7SKP193, RN7SKP222, RN7SKP270, RN7SKP32, RN7SKP50, RN7SKP54, RN7SKP82, RN7SKP9, RN7SL1, RN7SL121P, RN7SL134P, RN7SL160P, RN7SL172P, RN7SL2, RN7SL241P,
RN7SL293P, RN7SL30P, RN7SL328P, RN7SL346P, RN7SL363P, RN7SL371P, RN7SL38P, RN7SL404P, RN7SL411P, RN7SL473P, RN7SL518P, RN7SL525P, RN7SL558P, RN7SL592P, RN7SL623P, RN7SL652P, RN7SL672P, RN7SL679P, RN7SL684P, RN7SL692P, RN7SL716P, RN7SL824P, RN7SL832P, RNA5S12, RNA5S17,
RNA5SP152, RNA5SP168, RNA5SP184, RNA5SP186, RNA5SP21, RNA5SP242, RNA5SP243, RNA5SP283, RNA5SP324, RNA5SP388, RNA5SP40, RNA5SP406, RNA5SP48, RNA5SP493, RNA5SP527, RNA5SP82, RNA5SP89, RNASEH1, RNASEH1-DT, RNASEH2B, RNASEH2C, RNASEK, RNASEK-C17orf49, RNASET2, RND1,
RND2, RND3, RNF10, RNF103, RNF103-CHMP3, RNF11, RNF114, RNF115, RNF122, RNF126, RNF13, RNF135, RNF138, RNF139, RNF139-DT, RNF14, RNF141, RNF145, RNF150, RNF152, RNF166, RNF167, RNF168, RNF169, RNF181,
RNF183, RNF185, RNF187, RNF19A, RNF19B, RNF20, RNF207, RNF212, RNF213-AS1, RNF214, RNF215, RNF216, RNF216P1, RNF217, RNF220, RNF34, RNF38, RNF41, RNF43, RNF44, RNF6, RNF7, RNF8, RNFT1, RNFT1-DT,
RNFT2, RNGTT, RNMT, RNPS1, RNU1-1, RNU1-108P, RNU1-155P, RNU1-19P, RNU1-2, RNU1-21P, RNU1-55P, RNU11, RNU12, RNU2-13P, RNU2-17P, RNU2-2, RNU2-55P, RNU2-6P, RNU4-13P, RNU4-2, RNU4-29P, RNU4-38P, RNU4-71P, RNU4-83P, RNU4ATAC,
RNU5A-1, RNU5A-3P, RNU5B-1, RNU5B-4P, RNU5E-4P, RNU5F-7P, RNU6-1013P, RNU6-1055P, RNU6-107P, RNU6-1096P, RNU6-1110P, RNU6-1129P, RNU6-1149P, RNU6-1160P, RNU6-1196P, RNU6-1203P, RNU6-1211P, RNU6-1218P, RNU6-1219P, RNU6-1228P, RNU6-1262P, RNU6-1276P, RNU6-1288P, RNU6-1301P, RNU6-159P,
RNU6-165P, RNU6-188P, RNU6-202P, RNU6-218P, RNU6-230P, RNU6-259P, RNU6-289P, RNU6-29P, RNU6-312P, RNU6-316P, RNU6-327P, RNU6-354P, RNU6-358P, RNU6-445P, RNU6-451P, RNU6-466P, RNU6-481P, RNU6-486P, RNU6-580P, RNU6-596P, RNU6-611P, RNU6-672P, RNU6-675P, RNU6-707P, RNU6-742P,
RNU6-789P, RNU6-793P, RNU6-797P, RNU6-8, RNU6-800P, RNU6-823P, RNU6-835P, RNU6-839P, RNU6-841P, RNU6-859P, RNU6-9, RNU6-925P, RNU6-929P, RNU6-951P, RNU6ATAC, RNU7-1, RNU7-102P, RNU7-124P, RNU7-27P, RNU7-54P, RNU7-60P, RNU7-70P, RNVU1-14, RNVU1-15, RNVU1-19,
RNVU1-2, RNVU1-21, RNVU1-23, RNVU1-26, RNVU1-27, RNVU1-28, RNVU1-2A, RNVU1-3, RNVU1-32, RNVU1-34, RNVU1-4, RNVU1-6, RNVU1-7, RNY1, RNY1P10, RNY3, RO60, ROBO1, ROBO3, ROCK1P1, ROGDI, ROMO1, ROR2, RORA, RORA-AS1,
RP9, RPA2, RPA3, RPAP1, RPF1, RPF2, RPGRIP1, RPGRIP1L, RPH3A, RPIA, RPL10, RPL10A, RPL12, RPL12P39, RPL12P49, RPL12P5, RPL13, RPL13A, RPL13AP17, RPL15, RPL17, RPL17-C18orf32, RPL17P41, RPL18, RPL18A,
RPL19, RPL21, RPL21P87, RPL22, RPL22L1, RPL22P18, RPL22P19, RPL23, RPL23A, RPL23AP21, RPL23AP6, RPL23AP7, RPL23AP77, RPL23AP79, RPL23AP82, RPL24, RPL26L1, RPL26L1-AS1, RPL26P5, RPL27, RPL27P1, RPL28, RPL29, RPL3, RPL30P12,
RPL31, RPL31P29, RPL32, RPL32P3, RPL34, RPL34-DT, RPL34P6, RPL35, RPL35A, RPL35AP17, RPL36P10, RPL36P6, RPL37, RPL38, RPL4, RPL41, RPL5, RPL6, RPL7A, RPL7AP74, RPL7AP83, RPL7P3, RPL7P30, RPL7P50, RPL7P60,
RPL8, RPL8P5, RPL9, RPL9P14, RPL9P32, RPLP0, RPLP0P11, RPLP0P5, RPLP1P13, RPLP2, RPLP2P4, RPN2, RPP14, RPP21, RPPH1, RPPH1-2P, RPRD1A, RPRD1B, RPS10P23, RPS11, RPS13, RPS14, RPS15, RPS15A, RPS15AP14,
RPS15AP23, RPS17, RPS17P12, RPS17P7, RPS18, RPS19, RPS19BP1, RPS20, RPS20P28, RPS20P29, RPS20P33, RPS21, RPS21-DT, RPS23, RPS24, RPS25, RPS26, RPS26P59, RPS27, RPS27A, RPS27AP4, RPS27AP5, RPS28, RPS29, RPS2P46,
RPS2P5, RPS2P6, RPS3, RPS3A, RPS3AP18, RPS3AP44, RPS4X, RPS4XP1, RPS4XP12, RPS4XP16, RPS5, RPS6, RPS6KA2-IT1, RPS6KA3, RPS6KA5, RPS6KB1, RPS6KB2, RPS6KC1, RPS6KL1, RPS6P17, RPS7, RPS7P6, RPS8, RPS9, RPS9P3,
RPSA, RPSAP31, RPSAP45, RPTOR, RPUSD1, RPUSD3, RRAD, RRAGA, RRAGC, RRAGC-DT, RRAS, RRBP1, RRM1, RRM2B, RRN3, RRP1, RRP12, RRP1B, RRP36, RRP8, RRS1, RRS1-DT, RSAD1, RSBN1, RSF1,
RSL1D1, RSL24D1, RSPO2, RSPRY1, RSRC1, RSRP1, RTBDN, RTCA, RTCB, RTF2, RTKN2, RTN2, RTN4, RTN4R, RTN4RL2, RTRAF, RTTN, RUBCN, RUBCNL, RUFY1, RUFY2, RUMY1, RUMY2, RUNDC3A, RUNX1T1,
RUNX3, RUSC1, RUSC2, RUVBL1, RUVBL2, RWDD1, RXRA, RYR1, RYR2, S100A11, S100A2, S100A4, S100P, S100PBP, S100Z, S1PR2, S1PR4, SAAL1, SAC3D1, SACK1A, SACK1G, SACM1L, SAE1, SAG, SAILR,
SALL2, SAMD11, SAMD13, SAMD15, SAMD3, SAMD4A, SAMD4B, SAMD9, SAMM50, SAMMSON, SAMSN1, SAMSN1-AS1, SAMTOR, SANBR, SAP30, SAP30-DT, SAP30BP, SAP30L, SAP30L-AS1, SAPCD2, SAR1A, SAR1B, SARAF, SART1, SART3,
SASH1, SASS6, SAT1, SAT1-DT, SAV1, SAXO5, SAYSD1, SBDS, SBNO1, SBNO2, SCAANT1, SCAF1, SCAF11, SCAF4, SCAF8, SCAI, SCAMP2, SCAMP5, SCAND1, SCAP, SCARB1, SCARB2, SCARF1, SCARNA16, SCARNA17,
SCAT1, SCAT2, SCFD1, SCFD2, SCG2, SCG3, SCG5-AS1, SCGB1C1, SCIMP, SCIRT, SCLT1, SCLY, SCML1, SCML4, SCN1B, SCN3B, SCN4B, SCN9A, SCNN1B, SCO2, SCOC, SCRG1, SCRIB, SCRN3, SCRT2,
SCTR-AS1, SCUBE1-AS1, SCYL2, SCYL3, SDAD1, SDAD1P1, SDC3, SDCBP2, SDCBPP1, SDCCAG8, SDE2, SDF2, SDF2L1, SDHAF1, SDHAF2, SDHAF3, SDHAP2, SDHAP4, SDHB, SDHC, SDHD, SDK1, SDR39U1, SDS, SDSL,
SEC11A, SEC11C, SEC13, SEC14L1, SEC14L2, SEC22B, SEC22C, SEC23A, SEC23A-AS1, SEC23B, SEC23IP, SEC24A, SEC24AP1, SEC24B, SEC24C, SEC24D, SEC31A, SEC61A1, SEC62, SECISBP2, SECISBP2L, SECTM1, SEH1L, SEL1L3, SELENOF,
SELENOH, SELENOI, SELENOK, SELENOM, SELENOP, SELENOT, SELENOW, SELPLG, SEMA3B, SEMA4A, SEMA4B, SEMA4C, SEMA4D, SEMA6C, SEMA7A, SENP1, SENP2, SEPTIN11, SEPTIN2, SEPTIN6, SEPTIN7, SEPTIN7-DT, SEPTIN7P13, SEPTIN7P2, SEPTIN7P9,
SEPTIN9, SERAC1, SERF2, SERGEF, SERINC3, SERINC4, SERP1, SERPINB1, SERPINB10, SERPINB2, SERPINB6, SERPINE1, SERPINF1, SERTAD3, SERTAD3-AS1, SERTAD4, SESN1, SESN3, SET, SETD1A, SETD1B, SETD3, SETD5, SETD6, SETDB1,
SETX, SEZ6, SF1, SF3A2, SF3A3, SF3B5, SF3B6, SFI1, SFPQ, SFR1, SFRP4, SFSWAP, SFT2D3, SFTA2, SFTPA2, SFTPB, SFXN1, SFXN3, SGF29, SGK1, SGK3, SGMS1, SGO2, SGPL1, SGPP1,
SGSM3, SGTA, SH2B1, SH2B2, SH2B3, SH2D2A, SH2D3C, SH2D5, SH2D6, SH3BGRL, SH3BP2, SH3BP5, SH3GL1, SH3GLB1, SH3GLB2, SH3PXD2B, SH3RF1, SH3RF2, SH3TC1, SH3YL1, SHANK2, SHANK2-AS1, SHARPIN, SHB, SHC1,
SHC2, SHC4, SHCBP1, SHCBP1L, SHF, SHH, SHISA5, SHISA9, SHKBP1, SHLD3, SHMT2, SHOC2, SHOX2, SHPRH, SHROOM1, SIAE, SIAH1, SIAH2, SIDT1, SIDT2, SIGLEC17P, SIGLEC6, SIGMAR1, SIK2, SIK3,
SIKE1, SIL1, SIN3A, SIN3B, SINHCAF, SIPA1, SIPA1L1, SIRAL2, SIRLNT, SIRPB2, SIRPD, SIRT1, SIRT2, SIRT3, SIRT4, SIVA1, SKA1, SKIC2, SKIDA1, SKIL, SKOR2, SKP1, SKP2, SLAIN1, SLAIN2,
SLAMF1, SLAMF7, SLBP, SLC10A7, SLC11A2, SLC12A2, SLC12A2-DT, SLC12A4, SLC12A6, SLC12A7, SLC12A8, SLC12A9, SLC15A4, SLC16A1, SLC16A11, SLC16A13, SLC16A3, SLC16A5, SLC17A7, SLC19A2, SLC19A3, SLC1A4, SLC1A5, SLC20A1, SLC22A11,
SLC22A23, SLC23A2, SLC24A1, SLC25A11, SLC25A12, SLC25A15, SLC25A16, SLC25A23, SLC25A25, SLC25A26, SLC25A28, SLC25A29, SLC25A3, SLC25A32, SLC25A33, SLC25A36, SLC25A37, SLC25A38, SLC25A4, SLC25A40, SLC25A42, SLC25A43, SLC25A44, SLC25A45, SLC25A46,
SLC25A5, SLC25A5-AS1, SLC25A53, SLC26A11, SLC26A4, SLC27A1, SLC27A2, SLC27A5, SLC28A2-AS1, SLC29A1, SLC2A1-DT, SLC2A13, SLC2A14, SLC2A2, SLC2A3, SLC2A5, SLC30A1, SLC30A3, SLC30A5, SLC30A6, SLC30A6-DT, SLC30A9, SLC31A1, SLC31A2, SLC33A1,
SLC35A3, SLC35A4, SLC35A5, SLC35B1, SLC35B3, SLC35B4, SLC35C1, SLC35D2, SLC35D4, SLC35E2B, SLC35E4, SLC35F1, SLC35F2, SLC35F5, SLC35F6, SLC35H1, SLC36A1, SLC36A3, SLC36A4, SLC37A2, SLC37A4, SLC38A1, SLC38A10, SLC38A12, SLC38A2,
SLC38A4-AS1, SLC38A6, SLC38A7, SLC38A9, SLC39A1, SLC39A10, SLC39A11, SLC39A13, SLC39A3, SLC39A8, SLC39A9, SLC3A2, SLC41A1, SLC41A2, SLC41A3, SLC43A3, SLC44A1, SLC45A4, SLC46A3, SLC49A3, SLC49A4, SLC4A1AP, SLC4A4, SLC4A5, SLC4A7,
SLC51B, SLC52A3, SLC5A6, SLC60A1, SLC60A2, SLC60A2-DT, SLC66A3, SLC67A1, SLC67A2, SLC6A12, SLC6A15, SLC6A6, SLC6A8, SLC71A1, SLC71A2, SLC71A3P, SLC75A1, SLC7A11, SLC7A5P1, SLC7A6, SLC8A2, SLC9A1, SLC9A2, SLC9A6, SLC9A7P1,
SLC9A8, SLC9B1, SLC9C2, SLC9D1, SLCO2B1, SLCO3A1, SLCO4C1, SLEAR, SLFN12, SLIT3, SLMAP, SLTM, SLU7, SLX4, SLX9, SMAD2, SMAD3, SMAD7, SMAGP, SMAP2, SMARCA2, SMARCA4, SMARCA5, SMARCAD1, SMARCAD1-DT,
SMARCAL1, SMARCC1, SMARCD1, SMC1A, SMC3, SMC4, SMC6, SMCHD1, SMCR8, SMDT1, SMG1P1, SMG1P3, SMG1P5, SMG5, SMG6, SMG7, SMG7-AS1, SMG8, SMG9, SMIM10L1, SMIM10L2A, SMIM12, SMIM14, SMIM14-DT, SMIM2-AS1,
SMIM20, SMIM24, SMIM26, SMIM29-AS1, SMIM30, SMIM36, SMIM7, SMNDC1, SMPD1, SMPD2, SMPD4, SMPD4BP, SMPDL3B, SMS, SMTN, SMU1, SMUG1, SMURF1, SMURF2, SMYD2, SMYD3, SMYD5, SNAI3-AS1, SNAP23, SNAP29,
SNAPC2, SNAPC5, SNAPIN, SNCAIP, SND1, SNED1, SNF8, SNHG1, SNHG10, SNHG11, SNHG12, SNHG15, SNHG17, SNHG19, SNHG20, SNHG21, SNHG25, SNHG28, SNHG29, SNHG32, SNHG33, SNHG35, SNHG4, SNHG5, SNHG7,
SNHG8, SNORA13, SNORA16A, SNORA21, SNORA24, SNORA26, SNORA37, SNORA50C, SNORA75, SNORA80D, SNORD104, SNORD118, SNORD12C, SNORD15A, SNORD19, SNORD1B, SNORD25, SNORD26, SNORD27, SNORD28, SNORD3J, SNORD42B, SNORD43, SNORD45B, SNORD48,
SNORD50B, SNORD52, SNORD54, SNORD55, SNORD58B, SNORD59A, SNORD60, SNORD61, SNORD95, SNRK, SNRNP200, SNRNP27, SNRNP35, SNRNP40, SNRNP70, SNRPB2, SNRPD1, SNRPD3, SNRPG, SNTB2, SNU13, SNUPN, SNX1, SNX11, SNX14,
SNX16, SNX17, SNX18, SNX2, SNX21, SNX22, SNX25, SNX27, SNX29P2, SNX3, SNX5, SNX6, SNX8, SNX9-AS1, SOAT2, SOCS3, SOCS3-DT, SOCS4, SOCS5, SOCS7, SOD1, SOD2, SON, SORBS1, SORBS2,
SORBS3, SORCS1, SORL1, SORT1, SOS1, SOWAHCP5, SOX2-OT, SOX6, SP1, SP100, SP110, SP140, SP140L, SP2, SP5, SP7, SP8, SPA17, SPACA4, SPACA5, SPACA6, SPACA9, SPAG1, SPAG4, SPAG8,
SPAG9, SPART, SPART-AS1, SPATA17, SPATA17-AS1, SPATA2, SPATA24, SPATA31G1, SPATA33, SPATA4, SPATA6, SPATA6L, SPATA7, SPATC1L, SPATS2, SPATS2L, SPC24, SPCS1, SPCS2, SPDL1, SPEG, SPG11, SPG21, SPHK2, SPI1,
SPICE1, SPIDR, SPIN1, SPIN2B, SPINK2, SPINT2, SPIRE1, SPIRE2, SPMIP8, SPN, SPNS1, SPOCD1, SPOCK2, SPOP, SPPL2A, SPPL2B, SPPL3, SPRED1, SPRED2, SPRING1, SPRR3, SPRTN, SPRY1, SPRY2, SPRY4,
SPRYD3, SPRYD4, SPRYD7, SPSB3, SPTAN1, SPTBN1, SPTBN4, SPTLC1, SPTLC2, SPTY2D1, SQLE, SQLE-DT, SQSTM1, SRCAP, SRCIN1, SRD5A3, SRD5A3-AS1, SREBF1, SREBF2, SREK1, SREK1IP1, SREK1IP1P2, SRF, SRFBP1, SRGAP1,
SRGAP2, SRGAP2C, SRGAP3, SRGN, SRI, SRM, SRP14-DT, SRP19, SRP54, SRP68, SRP68P1, SRP68P3, SRP72, SRP72P2, SRP9, SRPK1, SRPK2, SRPRA, SRPRB, SRRD, SRRM1, SRRM3, SRRM5, SRRT, SRSF1,
SRSF11, SRSF3, SRSF4, SRSF5, SRSF6, SRSF7, SRXN1, SS18, SS18L1, SS18L2, SSB, SSBP1, SSBP2, SSBP3, SSBP4, SSC5D, SSH1, SSNA1, SSPN-AS1, SSR1, SSR2, SSR3, SSR4, SSR4P1, SSRP1,
SSTR2, SSU72, SSU72-AS1, SSX2IP, ST13, ST3GAL1, ST3GAL2, ST3GAL5, ST3GAL6, ST6GAL1, ST6GALNAC6, ST7-AS1, ST7-AS2, ST7-OT4, ST7L, ST8SIA4, ST8SIA6-AS1, STAG1, STAG2, STAG3, STAG3L1, STAG3L3, STAG3L4, STAG3L5P, STAM2,
STAMBP, STAP1, STAP2, STARD10, STARD3, STARD3NL, STARD5, STARD8, STAT2, STAT3, STAT4, STAT5A, STAT6, STAU1, STAU2, STEEP1, STIM1, STIM2, STIMATE, STIMATE-MUSTN1, STIP1, STK10, STK11, STK11IP, STK16,
STK17B, STK25, STK3, STK32B, STK32C, STK35, STK38L, STK4, STK40, STMN1, STMN2, STMN3, STMN4, STMND1, STOML1, STPG1, STRA6, STRAP, STRBP, STRIP1, STRIP2, STRN, STRN4, STT3A, STT3A-AS1,
STX10, STX12, STX16, STX16-NPEPL1, STX19, STX1A, STX1B, STX3, STX4, STX5, STX5-DT, STX6, STX7, STX8, STXBP1, STXBP2, STXBP3, STXBP5-AS1, STYXL1, SUB1, SUCLA2, SUCLG1, SUCO, SUDS3, SUGCT,
SUGP1, SUGT1, SUGT1-DT, SULT1E1, SULT2B1, SULT4A1, SUMF2, SUMO1, SUMO3, SUN1, SUN2, SUPT16H, SUPT3H, SUPT4H1, SUPT5H, SUPT6H, SUPT7L, SUPV3L1, SUSD3, SUSD6, SUV39H1, SUV39H2, SUZ12, SVIL, SWI5,
SWT1, SYAP1, SYCE2, SYCN, SYCP1, SYCP2, SYCP2L, SYF2, SYK, SYMPK, SYN1, SYNCRIP, SYNE1, SYNE1-AS1, SYNE2, SYNE3-AS1, SYNGAP1, SYNGR1, SYNGR2, SYNGR3, SYNGR4, SYNM, SYNPO, SYNPO2L-AS1, SYNRG,
SYP, SYPL1, SYS1, SYS1-DBNDD2, SYT17, SYT5, SYT7, SYT9-AS1, SYTL1, SYTL3, SYVN1, SZRD1, SZT2, TAB2, TAB3, TAC1, TACC1, TACC2, TACC3, TACO1, TACR2, TADA1, TADA2A, TADA3, TAF1,
TAF10, TAF11, TAF12, TAF13, TAF15, TAF1A, TAF1A-AS1, TAF1C, TAF1D, TAF3, TAF4B, TAF5L, TAF8, TAF9, TAFA2, TAGAP, TAGLN2, TAL1, TALDO1, TAMALIN, TAMM41, TANC1, TANGO2, TANGO6, TANK,
TAOK1, TAP2, TARBP2, TARDBP, TARS1, TAS1R1, TAS2R19, TAS2R2, TAS2R39, TAS2R63P, TASOR, TASOR2, TASP1, TATDN1, TATDN2, TATDN3, TAX1BP1, TBC1D1, TBC1D10A, TBC1D10B, TBC1D10C, TBC1D13, TBC1D14, TBC1D15, TBC1D16,
TBC1D17, TBC1D20, TBC1D22B, TBC1D23, TBC1D24, TBC1D25, TBC1D31, TBC1D32, TBC1D4, TBC1D5, TBC1D9, TBCA, TBCC, TBCCD1, TBCD, TBCEL, TBCK, TBILA, TBK1, TBL1X, TBL1XR1, TBL3, TBP, TBX15, TBX18,
TBX21, TBX6, TCAIM, TCAM1P, TCEA1, TCEA2, TCEANC, TCEANC2, TCERG1, TCF12, TCF19, TCF25, TCF3, TCF4, TCF7, TCF7L2, TCFL5, TCHP, TCIRG1, TCN1, TCP1, TCP10L, TCP10L3, TCP11L2, TCTA,
TCTN1, TCTN2, TDP1, TDP2, TDRD3, TEAD1, TEAD1-AS1, TEC, TECPR2, TECR, TEDC1, TEDC2, TEDC2-AS1, TEF, TEFM, TENM2, TENM3, TENM4, TENT2, TENT4A, TENT4B, TENT5C, TENT5C-DT, TEP1, TEPSIN,
TERF2, TESC, TESK2, TESMIN, TET2, TET3, TEX13A, TEX13B, TEX14, TEX15, TEX2, TEX22, TEX30, TEX9, TF, TFAM, TFAP4, TFCP2, TFEB, TFF1, TFG, TFIP11, TFIP11-DT, TFPI, TFPT,
TFRC, TG, TGFB1, TGFB2, TGFBI, TGFBR1, TGIF1, TGIF2, TGM5, TGM7, TGOLN2, TH2LCRR, THADA, THAP1, THAP12, THAP2, THAP3, THAP4, THAP5, THAP6, THAP7, THAP7-AS1, THAP8, THAP9, THBS2,
THBS3-AS1, THBS4-AS1, THEM4, THEM6, THNSL2, THOC1, THOC3, THOC5, THRA, THRAP3, THSD4, THUMPD1, THUMPD3, THUMPD3-AS1, THYN1, TIA1, TIAF1, TIAL1, TIAM1, TICAM1, TICRR, TIGAR, TIGD1, TIGD5, TIMM10,
TIMM10B, TIMM17A, TIMM17B, TIMM23, TIMM29, TIMM44, TIMM50, TIMM8A, TIMM8B, TIMM9, TIMP1, TIPE1, TIPIN, TIPRL, TJP1, TJP2, TJP3, TK2, TKT, TLCD1, TLCD3B, TLCD5, TLDC2, TLE2, TLE4,
TLE6, TLK1, TLK2, TLL2, TLN1, TLNRD1, TLR1, TLR4, TLR6, TM2D2, TM4SF19, TM4SF4, TM7SF3, TM9SF1, TM9SF2, TM9SF4, TMBIM1, TMBIM4, TMBIM6, TMC2, TMC5, TMC6, TMCC2, TMCO1, TMCO6,
TMED10, TMED2, TMED4, TMED7, TMED7-TICAM2, TMED8, TMEM101, TMEM106B, TMEM109-DT, TMEM114, TMEM115, TMEM121, TMEM126A, TMEM127, TMEM128, TMEM129, TMEM130, TMEM132B, TMEM132D-AS1, TMEM132D-AS2, TMEM134, TMEM135, TMEM140, TMEM143, TMEM144,
TMEM147, TMEM147-AS1, TMEM14A, TMEM14B, TMEM14B-DT, TMEM14C, TMEM150A, TMEM150B, TMEM154, TMEM156, TMEM160, TMEM161A, TMEM161B, TMEM165, TMEM167B, TMEM170A, TMEM177, TMEM178A, TMEM179B, TMEM18, TMEM18-DT, TMEM183A, TMEM183BP, TMEM185A, TMEM186,
TMEM187, TMEM191A, TMEM191C, TMEM192, TMEM198, TMEM198B, TMEM203, TMEM208, TMEM217, TMEM219, TMEM222, TMEM230, TMEM234, TMEM243, TMEM245, TMEM248, TMEM25, TMEM259, TMEM260, TMEM266, TMEM266-AS1, TMEM268, TMEM277P, TMEM30A-DT, TMEM33,
TMEM35B, TMEM37, TMEM38A, TMEM39A, TMEM39B, TMEM41A, TMEM41B, TMEM42, TMEM44, TMEM51, TMEM51-AS1, TMEM51-AS2, TMEM53, TMEM59, TMEM59L, TMEM60, TMEM62, TMEM63B, TMEM63C, TMEM64, TMEM67, TMEM68, TMEM69, TMEM70, TMEM79,
TMEM86A, TMEM87A, TMEM87B, TMEM8B, TMEM9, TMEM91, TMEM94, TMEM95, TMEM97, TMEM97P1, TMF1, TMOD1, TMOD3, TMOD4, TMPO-AS1, TMPOP2, TMPPE, TMPRSS3, TMPRSS4, TMPRSS9, TMSB10, TMSB4X, TMT1B, TMTC4, TMUB1,
TMUB2, TMX1, TMX2, TMX2-CTNND1, TMX4, TNC, TNFAIP1, TNFAIP3, TNFRSF10B, TNFRSF10B-AS1, TNFRSF10C, TNFRSF11A, TNFRSF12A, TNFRSF13C, TNFRSF14, TNFRSF17, TNFRSF19, TNFRSF1A, TNFRSF1B, TNFRSF21, TNFRSF9, TNFSF14, TNFSF4, TNIP1, TNIP2,
TNIP3, TNKS, TNNC2, TNNI2, TNNT1, TNNT2, TNPO1, TNPO1P1, TNPO2, TNPO3, TNRC18, TNRC6B, TNRC6C, TNS1, TNS2, TNS2-AS1, TNS3, TNS4, TOB2, TOGARAM1, TOM1, TOM1L2, TOMM20, TOMM22, TOMM40,
TOMM40L, TOMM5, TOP1, TOP1MT, TOP2A, TOP2B, TOP3A, TOP3B, TOPBP1, TOR1A, TOR1AIP1, TOR1AIP2, TOR1B, TOR2A, TOX2, TOX4, TP53BP1, TP53BP2, TP53INP1, TP53INP2, TP53RK, TPBG, TPCN2, TPD52L2, TPH2,
TPI1P2, TPM3, TPM4, TPMT, TPP1, TPR, TPRA1, TPRG1L, TPRKB, TPRN, TPT1, TPTE2-AS1, TPTEP1, TPX2, TRA2A, TRA2B, TRADD, TRAF2, TRAF3IP2, TRAF3IP2-AS1, TRAF3IP3, TRAF4, TRAF7, TRAFD1, TRAIP,
TRAJ11, TRAJ12, TRAJ22, TRAJ27, TRAJ28, TRAJ30, TRAJ31, TRAJ49, TRAJ7, TRAK1, TRAM1, TRAM2, TRAM2-AS1, TRAP1, TRAPPC1, TRAPPC12, TRAPPC13, TRAPPC14, TRAPPC2, TRAPPC2B, TRAPPC3, TRAPPC4, TRAPPC6A, TRAPPC6B, TRAPPC9,
TRAV2, TRAV29DV5, TRAV40, TRAV8-2, TRAV8-4, TRBV12-1, TRBV14, TRBV24-1, TRBV24OR9-2, TRBV8-1, TRD-AS1, TRDMT1, TREX1, TREX2, TRG-AS1, TRGC2, TRGJ1, TRGJP2, TRGV2, TRGV3, TRGV8, TRGV9, TRGVB, TRIAP1, TRIB1,
TRIB3, TRIM11, TRIM16L, TRIM2, TRIM22, TRIM23, TRIM24, TRIM25, TRIM28, TRIM29, TRIM31, TRIM32, TRIM33, TRIM35, TRIM37, TRIM38, TRIM39, TRIM41, TRIM47, TRIM5, TRIM50, TRIM52, TRIM62, TRIM69, TRIM7,
TRIM8, TRIOBP, TRIP10, TRIP12, TRIP13, TRIP4, TRIP6, TRIR, TRMT1, TRMT10A, TRMT10C, TRMT112, TRMT13, TRMT1L, TRMT2A, TRMT44, TRMT5, TRMT61A, TRMT61B, TRMU, TRNT1, TRPC4, TRPC7, TRPM1, TRPM7,
TRPM8, TRPS1, TRPV1, TRPV2, TRPV3, TRUB1, TSC1, TSC22D1, TSC22D2, TSC22D3, TSC22D4, TSEN15, TSEN34, TSFM, TSG101, TSGA10, TSHB, TSHZ1, TSHZ2, TSKU, TSKU-AS1, TSLIG2, TSLP, TSN, TSNARE1,
TSNAXIP1, TSPAN12, TSPAN13, TSPAN14, TSPAN31, TSPAN33, TSPAN4, TSPAN7, TSPEAR-AS1, TSPO, TSPOAP1, TSPOAP1-AS1, TSPYL1, TSPYL2, TSPYL4, TSR2, TSR3, TSSC4, TSSK3, TSSK6, TST, TSTD2, TSTD3, TTBK1, TTBK2,
TTC1, TTC13, TTC16, TTC19, TTC21A, TTC21B, TTC23, TTC24, TTC28-AS1, TTC29, TTC32, TTC33, TTC36-AS1, TTC38, TTC39A, TTC39B, TTC39C, TTC39DP, TTC4, TTC41P, TTC5, TTC7A, TTC7B, TTF2, TTK,
TTLL1-AS1, TTLL10, TTLL10-AS1, TTLL11, TTLL12, TTLL13, TTLL4, TTLL5, TTLL7, TTYH1, TTYH3, TUBA1A, TUBA1B, TUBA4A, TUBAL3, TUBAP14, TUBB2A, TUBB2B, TUBB4B, TUBB8P1, TUBD1, TUBE1, TUBG2, TUBGCP2, TUBGCP3,
TUBGCP6, TUFM, TULP4, TUT1, TVP23A, TVP23B, TVP23C, TVP23C-CDRT4, TWF1, TXLNA, TXLNB, TXLNG, TXN2, TXNDC11, TXNDC12, TXNDC15, TXNDC16, TXNDC17, TXNDC5, TXNDC8, TXNDC9, TXNIP, TXNL1, TXNL4A, TXNL4B,
TXNRD1, TYK2, TYMS, TYW1, TYW3, TYW5, TZMP1, U2AF1L4, U2AF2, U2SURP, U2SURP-AS1, U62631.1, U8, U91328.3, UACA, UAP1, UAP1L1, UBA1, UBA2, UBA6, UBA6-DT, UBAC1, UBAC2, UBAC2-AS1, UBALD1,
UBALD2, UBAP1, UBAP2, UBAP2L, UBB, UBC, UBE2A, UBE2B, UBE2D2, UBE2D3, UBE2E1, UBE2E2-DT, UBE2F, UBE2F-SCLY, UBE2H, UBE2I, UBE2J1, UBE2J2, UBE2N, UBE2O, UBE2Q1, UBE2Q2, UBE2Q2P1, UBE2Q2P12, UBE2Q2P13,
UBE2Q2P6, UBE2S, UBE2T, UBE2V1, UBE2V1P4, UBE2V1P7, UBE2V2, UBE2Z, UBE3B, UBE3C, UBE4A, UBFD1, UBIAD1, UBL4A, UBN1, UBN2, UBOX5, UBP1, UBQLN1, UBQLN1-AS1, UBR1, UBR2, UBR3, UBR4, UBR5,
UBR7, UBTF, UBXN1, UBXN10, UBXN11, UBXN2A, UBXN4, UBXN6, UBXN8, UCA1, UCHL3, UCHL5, UCK1, UCK2, UCKL1, UCN2, UCP2, UEVLD, UFC1, UFD1, UFD1-AS1, UFL1, UFSP2, UGCG, UGGT1,
UGGT2, UGP2, UGT2A3, UGT2B15, UHMK1, UHRF1, UHRF2, UIMC1, ULBP1, ULBP2, ULK3, ULK4, UMLILO, UMODL1, UMPS, UNC119B, UNC13A, UNC13D, UNC45A, UNKL-AS1, UPF1, UPF2, UPF3B, UPP1, UQCC1,
UQCC4, UQCC6, UQCRB, UQCRC1, UQCRC2, UQCRFS1-DT, UQCRH, UQCRQ, URB2, URGCP, URI1, URM1, UROD, UROS, USB1, USE1, USF1, USF3, USH1G, USH2A-AS2, USHBP1, USO1, USP11, USP13, USP14,
USP15, USP16, USP19, USP2, USP2-AS1, USP20, USP21, USP22, USP25, USP27X, USP27X-DT, USP28, USP30, USP31, USP32, USP34, USP34-DT, USP35, USP36, USP37, USP39, USP4, USP42, USP43, USP44,
USP48, USP49, USP53, USP54, USP6NL-AS1, USP7, USP8, USP9X, USPL1, UTP11, UTP14A, UTP15, UTP18, UTP20, UTP23, UTP4, UTP6, UVRAG, UVSSA, UXT, VAC14, VAMP4, VAMP8, VANGL2, VAPB,
VARS1, VARS2, VASH2, VASP, VAT1, Vault-3, VAV1, VAV3, VCF1, VCPKMT, VDAC1, VDAC3, VDR, VEGFD, VEZF1, VEZT, VGF, VGLL4, VHL, VILL, VIM, VIPAS39, VIRMA, VIRMA-DT, VLDLR,
VLDLR-AS1, VMA12, VMA21, VMAC, VMP1, VN1R108P, VN1R67P, VNN2, VPREB1, VPS11, VPS13C, VPS13D, VPS16, VPS18, VPS25, VPS29, VPS33A, VPS33B, VPS33B-DT, VPS35, VPS35L, VPS36, VPS37B, VPS37C, VPS37D,
VPS41, VPS45, VPS4A, VPS4B, VPS51, VPS52, VPS72, VPS9D1, VRK1, VRK3, VSIG10L, VSIR, VSTM4, VTA1, VTI1A, VTRNA1-1, VTRNA1-2, VTRNA1-3, VTRNA2-1, VWA3A, VWA5A, VWA7, VWA8, VWA8-AS1, VWDE,
WAC, WARS1, WARS2-AS1, WAS, WASF1, WASF2, WASH3P, WASHC2A, WASHC2C, WASHC2FP, WASHC3, WASHC4, WASHC5, WASL, WASL-DT, WBP1, WBP11, WBP2, WBP2NL, WBP4, WDCP, WDFY1, WDFY4, WDHD1, WDPCP,
WDR1, WDR11, WDR11-DT, WDR18, WDR19, WDR20, WDR24, WDR25, WDR26, WDR27, WDR31, WDR33, WDR36, WDR37, WDR4, WDR43, WDR45, WDR45B, WDR47, WDR48, WDR49, WDR5, WDR53, WDR59, WDR5B,
WDR5B-DT, WDR62, WDR64, WDR73, WDR74, WDR75, WDR81, WDR82, WDR83, WDR83OS, WDR86-AS1, WDR90, WDR91, WDTC1, WEE1, WEE2-AS1, WFDC3, WHAMM, WHR1, WIPF1, WIPF2, WIZ, WNK1, WNK4, WNT10A,
WNT2B, WNT3, WNT5A, WNT5B, WNT9B, WRAP53, WRAP73, WRNIP1, WSB1, WSB2, WT1, WT1-AS, WWC1, WWC2, WWC2-AS1, WWOX, WWOX-AS1, WWP1, WWP2, WWTR1, XAB2, XIAP, XIRP1, XKR4-AS1, XKR6,
XPA, XPC, XPNPEP1, XPNPEP3, XPO1, XPO5, XPO6, XPO7, XPOT, XPR1, XRCC1, XRCC2, XRCC5, XRCC6, XRN1, XRN2, XRRA1, XTBD1, XXYLT1, XYLT1, YAE1, YAE1-DT, YAF2, YARS1, YARS2,
YBEY, YBX1, YBX3, YES1, YIF1A, YIF1B, YIPF2, YIPF4, YIPF5, YJU2, YJU2B, YKT6, YLPM1, YME1L1, YOD1, YPEL1, YPEL3, YPEL4, YPEL5, YTHDC1, YTHDC2, YTHDF1, YTHDF2, YTHDF3, YWHAB,
YWHAG, YWHAH, YWHAZ, YY1, YY1AP1, YY2, Y_RNA, Z82214.1, Z82244.2, Z93241.1, Z93930.3, Z95114.4, Z98749.1, Z98752.4, Z99572.1, Z99774.1, ZAR1L, ZBBX, ZBED11, ZBED3, ZBED3-AS1, ZBED4, ZBED6, ZBED8L, ZBTB1,
ZBTB10, ZBTB11, ZBTB12, ZBTB14, ZBTB20, ZBTB21, ZBTB22, ZBTB24, ZBTB25, ZBTB3, ZBTB32, ZBTB33, ZBTB35, ZBTB37, ZBTB38, ZBTB40, ZBTB41, ZBTB42, ZBTB43, ZBTB44, ZBTB44-DT, ZBTB45, ZBTB49, ZBTB5, ZBTB6,
ZC2HC1B, ZC3H10, ZC3H11A, ZC3H12A, ZC3H12D, ZC3H15, ZC3H18, ZC3H3, ZC3H4, ZC3H6, ZC3H7A, ZC3H7B, ZC3HAV1, ZC3HC1, ZCCHC10, ZCCHC17, ZCCHC2, ZCCHC24, ZCCHC4, ZCCHC7, ZCCHC8, ZCCHC9, ZCWPW1, ZDHHC1, ZDHHC17,
ZDHHC18, ZDHHC2, ZDHHC20P1, ZDHHC4, ZDHHC5, ZDHHC6, ZDHHC7, ZDHHC8, ZDHHC9, ZEB1, ZEB2, ZEB2-AS1, ZER1, ZFAND2A, ZFAND2A-DT, ZFAND2B, ZFAND3, ZFAND3-DT, ZFAND5, ZFAND6, ZFAS1, ZFAT-AS1, ZFC3H1, ZFHX2, ZFHX3,
ZFHX3-AS1, ZFP1, ZFP36L1, ZFP37, ZFP90, ZFP91, ZFP92, ZFPL1, ZFPM1, ZFR, ZFR2, ZFTRAF1, ZFX-AS1, ZFYVE1, ZFYVE26, ZFYVE27, ZGPAT, ZGRF1, ZHX1, ZHX2, ZIC2, ZIC4, ZIM2, ZKSCAN1, ZKSCAN2,
ZKSCAN5, ZMAT1, ZMAT2, ZMAT3, ZMIZ1, ZMIZ1-AS1, ZMIZ2, ZMPSTE24, ZMYM1, ZMYM2, ZMYM4, ZMYM5, ZMYM6, ZMYND10, ZMYND12, ZMYND19, ZMYND8, ZNF10, ZNF101, ZNF106, ZNF112, ZNF114, ZNF12, ZNF121, ZNF132,
ZNF133, ZNF136, ZNF138, ZNF14, ZNF140, ZNF141, ZNF142, ZNF143, ZNF143-AS1, ZNF146, ZNF148, ZNF155, ZNF160, ZNF169, ZNF17, ZNF174, ZNF175, ZNF18, ZNF180, ZNF181, ZNF182, ZNF184, ZNF185, ZNF189, ZNF19,
ZNF2, ZNF20, ZNF200, ZNF211, ZNF213, ZNF213-AS1, ZNF219, ZNF221, ZNF222, ZNF225, ZNF225-AS1, ZNF226, ZNF227, ZNF23, ZNF232, ZNF233, ZNF236, ZNF24, ZNF248, ZNF25, ZNF25-DT, ZNF250, ZNF251, ZNF252P, ZNF253,
ZNF26, ZNF263, ZNF266, ZNF268, ZNF271P, ZNF274, ZNF276, ZNF277, ZNF280D, ZNF282, ZNF284, ZNF286A, ZNF286B, ZNF292, ZNF3, ZNF300, ZNF300P1, ZNF302, ZNF304, ZNF311, ZNF317, ZNF321P, ZNF324B, ZNF326, ZNF331,
ZNF333, ZNF335, ZNF337, ZNF33B, ZNF34, ZNF341-AS1, ZNF343, ZNF345, ZNF347, ZNF35, ZNF350, ZNF354A, ZNF366, ZNF37A, ZNF37BP, ZNF383, ZNF384, ZNF385A, ZNF391, ZNF394, ZNF395, ZNF408, ZNF410, ZNF414, ZNF417,
ZNF418, ZNF420, ZNF426, ZNF426-DT, ZNF430, ZNF431, ZNF433, ZNF433-AS1, ZNF438, ZNF44, ZNF443, ZNF444, ZNF445, ZNF446, ZNF451, ZNF460, ZNF460-AS1, ZNF461, ZNF462, ZNF470, ZNF470-DT, ZNF473, ZNF48, ZNF485, ZNF487,
ZNF490, ZNF493, ZNF500, ZNF501, ZNF503, ZNF503-AS1, ZNF503-AS2, ZNF507, ZNF510, ZNF511, ZNF511-PRAP1, ZNF512, ZNF513, ZNF514, ZNF516, ZNF516-AS1, ZNF518A, ZNF519, ZNF524, ZNF527, ZNF529-AS1, ZNF530, ZNF540, ZNF541, ZNF543,
ZNF544, ZNF547, ZNF548, ZNF549, ZNF550, ZNF552, ZNF555, ZNF561, ZNF561-AS1, ZNF562, ZNF564, ZNF565, ZNF56P, ZNF57, ZNF571, ZNF574, ZNF575, ZNF576, ZNF579, ZNF580, ZNF581, ZNF585B, ZNF586, ZNF587, ZNF587B,
ZNF589, ZNF593, ZNF596, ZNF599, ZNF600, ZNF605, ZNF609, ZNF610, ZNF614, ZNF616, ZNF619, ZNF620, ZNF622, ZNF624, ZNF625, ZNF627, ZNF629, ZNF638, ZNF639, ZNF644, ZNF646, ZNF648, ZNF649, ZNF652, ZNF652-AS1,
ZNF654, ZNF664, ZNF668, ZNF669, ZNF671, ZNF672, ZNF674, ZNF674-AS1, ZNF678, ZNF684, ZNF687, ZNF688, ZNF7, ZNF700, ZNF702P, ZNF703, ZNF704, ZNF705A, ZNF706, ZNF709, ZNF710, ZNF711, ZNF713, ZNF714, ZNF717,
ZNF721, ZNF736, ZNF74, ZNF749, ZNF75A, ZNF76, ZNF765, ZNF766, ZNF767P, ZNF77, ZNF770, ZNF771, ZNF772, ZNF773, ZNF775, ZNF776, ZNF780A, ZNF782, ZNF784, ZNF785, ZNF786, ZNF787, ZNF79, ZNF791, ZNF799,
ZNF8, ZNF8-DT, ZNF8-ERVK3-1, ZNF800, ZNF805, ZNF808, ZNF813, ZNF821, ZNF823, ZNF827, ZNF829, ZNF83, ZNF830, ZNF839, ZNF84, ZNF84-DT, ZNF845, ZNF850, ZNF850-DT, ZNF865, ZNF875, ZNF888, ZNF891, ZNF892, ZNF92,
ZNFX1, ZNG1A, ZNG1B, ZNHIT1, ZNHIT2, ZNHIT3, ZNRD2, ZNRF1, ZNRF3-AS1, ZPBP, ZPR1, ZRANB2, ZRANB2-DT, ZRANB3, ZRSR2, ZSCAN12, ZSCAN16-AS1, ZSCAN18, ZSCAN2, ZSCAN21, ZSCAN23, ZSCAN25, ZSCAN30, ZSCAN31, ZSCAN32,
ZSCAN5A, ZSCAN5A-AS1, ZSCAN9, ZSWIM1, ZSWIM3, ZSWIM5, ZSWIM7, ZSWIM8, ZSWIM9, ZUP1, ZW10, ZWILCH, ZWINT, ZXDA, ZXDB, ZYXP1, ZZEF1, ZZZ3
